# hematopoietic stem cell proliferation (GO:0071425)

Organism: Homo sapiens
Source: miEAA, GO Annotations indirect mature

microRNAs (201):
hsa-miR-17-3p, hsa-miR-4724-5p, hsa-miR-4319, hsa-miR-154-3p, hsa-miR-6757-3p, hsa-miR-7152-5p, hsa-miR-4467, hsa-miR-3157-5p, hsa-miR-511-3p, hsa-miR-526b-5p, hsa-miR-106b-5p, hsa-miR-3681-3p, hsa-miR-153-5p, hsa-miR-335-5p, hsa-miR-8052, hsa-miR-4446-5p, hsa-miR-4310, hsa-miR-6778-3p, hsa-miR-4712-3p, hsa-miR-19a-3p, hsa-miR-1179, hsa-miR-567, hsa-miR-190a-3p, hsa-miR-449c-5p, hsa-miR-4776-5p,
hsa-miR-610, hsa-miR-574-5p, hsa-miR-4438, hsa-miR-4292, hsa-miR-215-5p, hsa-miR-26b-5p, hsa-miR-1256, hsa-miR-378a-3p, hsa-miR-4452, hsa-miR-3667-5p, hsa-miR-5011-5p, hsa-miR-29a-3p, hsa-miR-4723-3p, hsa-miR-221-3p, hsa-miR-4691-3p, hsa-miR-6727-3p, hsa-miR-513a-5p, hsa-miR-106a-5p, hsa-miR-101-3p, hsa-miR-6747-3p, hsa-miR-6516-5p, hsa-miR-6893-5p, hsa-miR-5004-3p, hsa-miR-6757-5p, hsa-miR-3183,
hsa-miR-296-3p, hsa-miR-4279, hsa-miR-18a-5p, hsa-miR-30a-5p, hsa-miR-423-5p, hsa-miR-516a-3p, hsa-miR-6808-5p, hsa-miR-6867-5p, hsa-miR-1470, hsa-miR-3619-3p, hsa-miR-7850-5p, hsa-miR-148a-3p, hsa-miR-8485, hsa-miR-7157-5p, hsa-miR-4450, hsa-miR-17-5p, hsa-miR-30e-3p, hsa-miR-154-5p, hsa-miR-1285-3p, hsa-miR-615-3p, hsa-let-7c-3p, hsa-miR-342-3p, hsa-miR-374a-5p, hsa-miR-4530, hsa-miR-4762-5p,
hsa-miR-34b-5p, hsa-miR-27b-3p, hsa-miR-218-5p, hsa-miR-183-3p, hsa-miR-216a-3p, hsa-miR-4693-3p, hsa-miR-6083, hsa-miR-8055, hsa-miR-20a-5p, hsa-miR-4789-3p, hsa-miR-4497, hsa-miR-144-5p, hsa-miR-487b-3p, hsa-miR-223-5p, hsa-miR-4308, hsa-miR-6769b-5p, hsa-miR-181a-5p, hsa-miR-365b-5p, hsa-miR-4260, hsa-miR-6740-5p, hsa-miR-125b-5p, hsa-miR-3132, hsa-miR-4680-3p, hsa-miR-21-5p, hsa-miR-22-3p,
hsa-miR-675-5p, hsa-miR-26a-5p, hsa-miR-545-5p, hsa-miR-939-3p, hsa-miR-5187-3p, hsa-miR-642a-5p, hsa-miR-297, hsa-miR-1227-3p, hsa-miR-432-3p, hsa-miR-3199, hsa-miR-24-3p, hsa-miR-4762-3p, hsa-miR-3960, hsa-miR-7111-3p, hsa-miR-365a-5p, hsa-miR-5572, hsa-miR-186-5p, hsa-miR-624-3p, hsa-miR-8072, hsa-miR-1252-3p, hsa-miR-6885-3p, hsa-miR-6769b-3p, hsa-miR-148b-3p, hsa-miR-377-3p, hsa-miR-1266-3p,
hsa-miR-676-3p, hsa-miR-93-5p, hsa-miR-6721-5p, hsa-miR-99b-5p, hsa-miR-1304-5p, hsa-miR-98-5p, hsa-miR-3064-3p, hsa-miR-3180-5p, hsa-miR-135a-3p, hsa-miR-6791-5p, hsa-miR-612, hsa-miR-1-3p, hsa-miR-6853-5p, hsa-miR-7151-3p, hsa-miR-6860, hsa-miR-376c-3p, hsa-miR-3924, hsa-miR-5195-5p, hsa-miR-122-3p, hsa-miR-3613-3p, hsa-miR-335-3p, hsa-miR-3160-5p, hsa-miR-940, hsa-miR-4422, hsa-miR-33a-3p,
hsa-miR-129-5p, hsa-miR-1277-5p, hsa-miR-4258, hsa-miR-4427, hsa-miR-605-5p, hsa-miR-3662, hsa-miR-1229-5p, hsa-miR-30a-3p, hsa-miR-197-5p, hsa-miR-155-5p, hsa-miR-5189-5p, hsa-miR-4639-5p, hsa-miR-551b-5p, hsa-miR-455-3p, hsa-miR-27a-3p, hsa-miR-7854-3p, hsa-miR-6777-3p, hsa-miR-4307, hsa-miR-1976, hsa-miR-578, hsa-miR-410-3p, hsa-miR-9-5p, hsa-miR-30d-3p, hsa-miR-324-3p, hsa-miR-1910-3p,
hsa-miR-3187-5p, hsa-miR-4722-3p, hsa-miR-4635, hsa-miR-4667-3p, hsa-miR-4707-3p, hsa-miR-141-5p, hsa-miR-3163, hsa-miR-4755-5p, hsa-miR-2115-3p, hsa-miR-152-3p, hsa-miR-6134, hsa-miR-125a-5p, hsa-miR-6806-5p, hsa-miR-92a-3p, hsa-miR-2355-5p, hsa-miR-6511a-5p, hsa-miR-128-3p, hsa-miR-16-5p, hsa-miR-603, hsa-miR-6789-3p, hsa-miR-548e-5p, hsa-miR-5006-3p, hsa-miR-922, hsa-miR-6769a-5p, hsa-miR-2682-5p,
hsa-miR-1301-3p
